cullin-RING ubiquitin ligase complex
Rattus norvegicus, Gene Ontology annotations

Any ubiquitin ligase complex in which the catalytic core consists of a member of the cullin family and a RING domain protein; the core is associated with one or more additional proteins that confer substrate specificity.

Identifier: GO:0031461
Synonyms: CRL complex; cullin complex
Parent terms: is a ubiquitin ligase complex
Child terms with annotated genes: anaphase-promoting complex (20); SCF ubiquitin ligase complex (65); Cul2-RING ubiquitin ligase complex (50); Cul3-RING ubiquitin ligase complex (61); Cul5-RING ubiquitin ligase complex (27); Cul7-RING ubiquitin ligase complex (5); Cul4-RING E3 ubiquitin ligase complex (35)
Aspect: cellular component
Evidence codes: IBA biological aspect of ancestor; IEA electronic annotation; ISO sequence orthology; ISS sequence or structural similarity

Genes annotated directly (7):
- Cand1 (cullin-associated and neddylation-dissociated 1): part of, ISS; IEA; ISO
- Cul1 (cullin 1): part of, IEA; ISO
- Cul9 (cullin 9): part of, IEA; ISO
- Det1 (DET1 partner of COP1 E3 ubiquitin ligase): part of, IBA
- Glmn (glomulin, FKBP associated protein): part of, IBA; IEA; ISO
- Rbx1 (ring-box 1): part of, IBA; ISO
- Zswim8 (zinc finger, SWIM-type containing 8): part of, IEA; ISO

Genes annotated directly: part of, IEA (7):
Cul5, Cul4a, Cul2, Cul4b, Cul3, ENSRNOG00000066935, Anapc11

Further genes annotated to more specific terms (226):
AABR07002848.1, Ambra1, Amn1, Anapc1, Anapc10, Anapc13, Anapc15, Anapc16, Anapc2, Anapc4, Anapc5, Anapc7, Ankrd9, Appbp2, Arih1, Arih2, Armc5, Asb10, Asb11, Asb14, Asb16, Asb18, Asb2, Asb4, Asb7,
Asb9, Btrc, Cacybp, Ccin, Ccnf, Cdc16, Cdc20, Cdc23, Cdc26, Cdc27, Cdkn1b, Cks1l, Cks2l1, Commd1, Cop1, Crbn, Cul7, Dcaf1, Dcaf10, Dcaf11, Dcaf12, Dcaf12l1, Dcaf12l2, Dcaf13, Dcaf15,
Dcaf17, Dcaf4, Dcaf5, Dcaf6, Dcaf7, Dcaf8, Dcaf8l1, Dda1, Ddb1, Ddb2, Depdc5, Dmac2, Dtl, Elob, Elobl9, Eloc, Enc1, ENSRNOG00000066836, Ercc8, Fbh1, Fbxl15, Fbxl16, Fbxl17, Fbxl19, Fbxl2,
Fbxl20, Fbxl21, Fbxl22, Fbxl3, Fbxl4, Fbxl5, Fbxl6, Fbxl7, Fbxo11, Fbxo15, Fbxo17, Fbxo2, Fbxo22, Fbxo24, Fbxo25, Fbxo27, Fbxo3, Fbxo31, Fbxo32, Fbxo39, Fbxo4, Fbxo42, Fbxo44, Fbxo45, Fbxo46,
Fbxo48, Fbxo6, Fbxo7, Fbxo9, Fbxw11, Fbxw4, Fbxw5, Fbxw7, Fbxw8, Fem1a, Fem1b, Fem1c, Fzr1, Gan, Katna1, Kbtbd12, Kbtbd2, Kbtbd3, Kbtbd6, Kbtbd7, Kbtbd8, Kctd10, Kctd13, Kctd17, Kctd2,
Kctd5, Kdm2b, Keap1, Klhdc1, Klhdc10, Klhdc2, Klhdc3, Klhl10, Klhl11, Klhl12, Klhl13, Klhl15, Klhl17, Klhl2, Klhl20, Klhl21, Klhl22, Klhl23, Klhl24, Klhl25, Klhl28, Klhl29, Klhl3, Klhl30, Klhl36,
Klhl38, Klhl4, Klhl40, Klhl41, Klhl42, Klhl6, Klhl7, Klhl8, Klhl9, LOC100909936, LOC120102505, LOC120103107, LOC134480734, LOC134481896, LOC134481897, Lrr1, Lrrc29, Lrrc41, Lrrc58, Lztr1, Mad2l2, Nccrp1, Npb, Pcmtd1, Pdcd6,
Pef1, Pnkp, Pramef12, Pramef17, Pramef20, Pramef20l1, Pramef25, Pramef27, Pramef8, Pramef8l2, Pramef8l3, Pramel, Pramel34, Pramel36, Pramel36l1, Pramel38, Pramel38l2, Pramel53, Pramel53l1, Pramel6, Pramel7, Pramex1, Pramex2, Rab40c, Rhobtb2,
Rnf7, Siah1, Skp1, Skp2, Socs2, Socs7, Spop, Spopl, Spsb2, Spsb3, Spsb4, Tmem183a, Tnfaip1, Trim21, Trim63, Trpc4ap, Ube2c, Ube2s, Usp47, Vhl, Wdr77, Wdtc1, Zer1, Zswim5, Zyg11a,
Zyg11b
